Organism: Homo sapiens
Source: Harmonizome dataset GO Biological Process Annotations 2023
Set type: biological process
Association: gene-biological process associations from curated gene annotations
Measurement: association by literature curation

Genes (10):
- ANO6 (anoctamin 6)
- ABCA7 (ATP binding cassette subfamily A member 7)
- F2RL1 (F2R like trypsin receptor 1)
- RAB31 (RAB31, member RAS oncogene family)
- UXT (ubiquitously expressed prefoldin like chaperone)
- C3 (complement C3)
- PLCG2 (phospholipase C gamma 2)
- NCKAP1L (NCK associated protein 1 like)
- APLP2 (amyloid beta precursor like protein 2)
- TREM2 (triggering receptor expressed on myeloid cells 2)

Set: positive regulation of phagocytosis, engulfment
Any process that activates or increases the frequency, rate or extent of the internalization of bacteria, immune complexes and other particulate matter or of an apoptotic cell by phagocytosis. (Gene Ontology, GO_0060100)
Link: http://amigo.geneontology.org/amigo/term/GO_0060100
